Organism: Caenorhabditis elegans
Source: WormEnrichr library Anatomy AutoRIF Predicted zscore
Set type: genes predicted for the term from their co-expression with genes already linked to it

Genes (200):
hir-1 coq-8 B0303.11 clh-5 clu-1 H43E16.1 agef-1 fshr-1 trak-1 kdin-1 C14H10.3 tyr-6 mrp-3 vha-11 F13D2.1 uso-1 aco-2 tsg-101 him-4 eif-3.C mrp-1 klp-4 vgln-1 ugt-58 ppk-3
mon-2 gcp-2.1 dct-6 ifb-1 hgap-2 sqd-1 ipgm-1 itx-1 gdh-1 kcc-2 tat-5 alh-3 pezo-1 atn-1 ncr-1 copg-1 Y70G10A.3 hum-1 gon-1 epg-5 tre-4 hyl-2 rskn-2 sptl-2 pfas-1
kola-5 F28C1.3 pod-2 kcc-1 tbc-14 aagr-2 dnbp-1 inx-16 larp-1 amt-4 acs-5 rme-8 ptr-13 Y53F4B.18 pld-1 pgp-3 xdh-1 imph-1 C18B2.5 C05D12.3 F09B12.3 apy-1 atad-3 R07E3.1 mth-1
bcat-1 acly-1 math-26 nep-17 trpp-8 best-14 hsp-6 F38B6.4 wars-1 tyr-1 hum-8 ctsa-2 M01F1.4 R08F11.1 eelo-2 spl-1 itr-1 R148.3 ges-1 cdap-2 pgp-11 dhcr-24 F55H12.3 pgp-9 irg-7
C18A11.3 gpdh-3 nra-4 bcf-1 sec-24.1 copa-1 haf-9 tsn-1 ctsa-3.1 gon-2 AC3.5 ctps-1 Y47G6A.5 spl-3 C04E12.4 pcp-3 hrg-11.3 pes-7 tkt-1 gfi-1 nep-22 eat-6 gck-3 pbo-4 mma-1
vha-6 ampd-1 smp-2 ilcr-2 pgm-2 R193.2 Y37E3.17 dpyd-1 let-805 R09H10.5 catp-7 mca-3 hrg-11.2 esyt-2 mop-25.1 sma-10 haf-4 Y39A1A.22 dlat-1 csq-1 mua-6 epg-3 ace-2 kola-2 aman-2
klf-1 hpo-34 acox-1.4 gldc-1 T21C9.6 F21D5.3 ech-5 T28F3.8 gcy-28 K02F3.2 Y16B4A.2 fard-1 abt-4 ears-1 tufm-1 copd-1 abce-1 mrps-30 copb-1 math-4 ogdh-1 cest-33 atp-2 gba-1 ptr-21
Y54F10AM.8 ZK121.2 pxn-1 sca-1 dlst-1 pcp-2 mccc-1 glt-1 gas-1 dsc-4 asp-2 copb-2 sptl-1 F07A11.4 C44B7.11 mua-3 scav-1 tmem-135 adt-2 chc-1 T16G12.1 mct-3 C44H9.5 pfk-1.1 tomm-70

Gene list: digestive tract
